lysophosphatidylcholine flippase activity
Gallus gallus, Gene Ontology annotations

Catalysis of the movement of lysophosphatidylcholine from the exoplasmic to the cytosolic leaflet of a membrane, using energy from the hydrolysis of ATP.

Identifier: GO:0140348
Synonyms: lysophosphatidylcholine flippase activity (exoplasmic to cytosolic leaflet)
Parent terms: is a glycerophospholipid flippase activity
Aspect: molecular function
Evidence codes: IEA electronic annotation

Genes annotated directly (1):
- MFSD2A (major facilitator superfamily domain containing 2A): enables, IEA
